Gene list: HELENALIN CTD 00000035
Species: Homo sapiens
Database: Enrichr library DSigDB
Set type: genes related to a drug: targets, kinase assay hits, perturbation signatures and literature links
Resource: http://tanlab.ucdenver.edu/DSigDB/DSigDBv1.0/

Genes (53):
- ABHD5 (abhydrolase domain containing 5, lysophosphatidic acid acyltransferase)
- AGTR1 (angiotensin II receptor type 1)
- APLNR (apelin receptor)
- ATAD5 (ATPase family AAA domain containing 5)
- ATF4 (activating transcription factor 4)
- ATXN2 (ataxin 2)
- CASP3 (caspase 3)
- CASP8 (caspase 8)
- CD40 (CD40 molecule)
- CD80 (CD80 molecule)
- CD83 (CD83 molecule)
- CD86 (CD86 molecule)
- CFTR (CF transmembrane conductance regulator)
- DDIT3 (DNA damage inducible transcript 3)
- DDIT4 (DNA damage inducible transcript 4)
- DRD3 (dopamine receptor D3)
- EHMT2 (euchromatic histone lysine methyltransferase 2)
- EPAS1 (endothelial PAS domain protein 1)
- GLP1R (glucagon like peptide 1 receptor)
- GMNN (geminin DNA replication inhibitor)
- GPR183 (G protein-coupled receptor 183)
- GPR55 (G protein-coupled receptor 55)
- HNF4A (hepatocyte nuclear factor 4 alpha)
- HTT (huntingtin)
- ICAM1 (intercellular adhesion molecule 1)
- IDH1 (isocitrate dehydrogenase (NADP(+)) 1)
- IL10 (interleukin 10)
- IL12A (interleukin 12A)
- IL12B (interleukin 12B)
- IL1B (interleukin 1 beta)
- IL6 (interleukin 6)
- MAPT (microtubule associated protein tau)
- MDM2 (MDM2 proto-oncogene)
- MDM4 (MDM4 regulator of p53)
- MITF (melanocyte inducing transcription factor)
- NCOA2 (nuclear receptor coactivator 2)
- NFE2L2 (NFE2 like bZIP transcription factor 2)
- NFKBIA (NFKB inhibitor alpha)
- NR2E3 (nuclear receptor subfamily 2 group E member 3)
- NR2F2 (nuclear receptor subfamily 2 group F member 2)
- NR5A2 (nuclear receptor subfamily 5 group A member 2)
- PAX8 (paired box 8)
- PLIN5 (perilipin 5)
- PRNP (prion protein (Kanno blood group))
- RELA (RELA proto-oncogene, NF-kB subunit)
- RGS4 (regulator of G protein signaling 4)
- SMAD3 (SMAD family member 3)
- SOD2 (superoxide dismutase 2)
- TNF (tumor necrosis factor)
- TNFRSF10A (TNF receptor superfamily member 10a)
- TNFRSF10B (TNF receptor superfamily member 10b)
- TNFSF10 (TNF superfamily member 10)
- XBP1 (X-box binding protein 1)
